CNOT2
Homo sapiens, miEAA, miRTarBase mature

microRNAs (17):
- hsa-miR-301b-3p
- hsa-miR-5003-3p
- hsa-miR-9500
- hsa-miR-889-3p
- hsa-miR-367-3p
- hsa-miR-363-3p
- hsa-let-7b-5p
- hsa-miR-4325
- hsa-miR-7703
- hsa-miR-32-5p
- hsa-miR-1264
- hsa-miR-92a-3p
- hsa-miR-92b-3p
- hsa-miR-935
- hsa-miR-25-3p
- hsa-miR-361-5p
- hsa-miR-548au-3p
